# FOXJ3 (forkhead box J3)

Organism: Homo sapiens
Source: ChEA3 tissue library, cervix
Content: genes co-expressed with the factor in samples of this tissue

Co-expressed genes (300):
WWC2, WAC, NDC1, TRIT1, TTC13, FAM199X, PRKAB2, GPSM2, IPO7, LIN9, RP5-862P8.2, TTC41P, TCERG1, ZBTB33, ANKRD17, CTA-246H3.11, OSBPL9, KIF15, AK2, QSER1, PLEKHA8, RP11-767N6.2, SP1, BPNT2, RPS6KA3,
BBX, RBM26, MTCO1P1, KIF21A, HAUS6, ELK4, PLEKHA8P1, BAZ1B, DUS4L, EXO1, RAVER2, RP11-175P13.3, GCFC2, CCDC47, HLTF, MKS1, PRRG1, AMER1, ZNF146, ZBTB24, ARPC4-TTLL3, CDC7, MACIR, TNPO1, HSP90B1,
RNF169, AC026248.1, ZWILCH, RP11-252I14.2, NUP153, ORC2, TTC12, RAD54B, TEAD1, USP48, RNF145, IGF2BP3, ZNF770, BMAL1, IPPK, PLOD2, KIRREL1, TOMM20, PDE8B, DPP8, ADAT2, RIMKLBP2, SNRNP48, BORA, PRKAA2,
TSR1, LPGAT1, KLHL11, TADA1, PUS7, ELP1, PFKFB2, ZBTB34, CHMP4BP1, TRIM44, HS2ST1, TCF20, SMC3, MSL1, MAN1A2, MTR, FBXO28, TCEA1P4, MAGI3, KIF24, RABEP1, RLIM, HACD3, IARS2, MCM10,
EYA4, LMAN1, TM9SF3, TCFL5, RHOT1, XPO4, LGR4, PMS2, SCML2P1, RP11-490K7.4, CIP2A, EIF2S3, RP11-546B8.3, DEPDC1, MRPS30, RP11-390G14.1, PIGCP1, NUP133, GCNT1P3, UBA5, NCBP2, TTC17, ANKS6, PTP4A1, DDX42,
DIMT1, KIF14, TNKS2, NADK2, KIF13A, NEU3, SSX3, PURA, CCNT1, EFCAB7, OR5AM1P, RACGAP1, TMEM245, RP4-800G7.3, ITGB3BP, PPIP5K1, VPS54, PDS5A, TRUB1, ZC3HAV1L, ZNF664, ANKRD61, FANCI, PKN2, ARHGAP21,
TEX56P, AAGAB, CH17-258A22.4, ANKRD27, COQ2, RBAK, BUB1B, RP3-468K18.6, ZFP91, COPB1, LRP6, SRPK1, RIMOC1, ZBTB44, ZFYVE9, DDI2, EMSY, PDK3, CDC45, C1QL3, RMND5A, CRKL, RFC3, ERI2, TOM1L1,
DTL, OSBP, INTS4P1, LHX4, HEMK2, SLC35G1, NEMP1, ATG16L1, MRRF, MBLAC2, SRSF1, UBXN7, ZNF700, OTUD3, RP11-718B12.5, LYPD6, ZKSCAN8, NLN, MPZL1, INVS, DYRK1A, KDELR2, SOCS5P4, RP11-378J18.6, OGA,
GREB1L, CEP120, WDR43, ASAH2, MYO16, RAD51AP1, DIS3, ASPH, CAPRIN1, RP11-241F15.3, PARPBP, ZNF367, LIMCH1, PDIK1L, RP3-389A20.5, CPSF6, DHX33, FOXD4L5, ZNF749, RP11-602M11.4, NUCKS1, DNA2, RP11-347J14.4, POLR1B, FHIP1A,
WDR19, XPR1, USP25, RP11-526D8.7, PAICSP1, YOD1, PDE8A, SLC19A2, PTPDC1, VWA8, SERBP1, ENAH, ZBTB5, SRGAP2C, TMTC4, TAF5L, PPAT, SH3GL2, WDR35, ZDHHC23, USP1, RP11-553D4.2, TOMM70, CENPO, CANX,
RP11-157L3.11, ASXL2, MTMR4, FAM20B, HEMGN, ZNF507, ROCK2, ASB14, GKAP1, BCL2L2-PABPN1, PDIA3, LIFR, USP13, RFX7, LIN54, VN1R81P, PIEZO2, RP11-381E24.1, RP11-325E14.5, RP11-192M23.1, SFR1P1, NBPF2P, RP11-562I5.2, MYBL1, TASOR2,
RARS1, STRN, CMTM4, EXOSC10, CTD-2583A14.11, RP11-797H7.1, ATP1B1P1, PPP2R1B, NCAPG2, SLC25A12, NCAPD3, WDR53, PARN, KIF23, XXBAC-B562F10.11, WDCP, PRKAA1, CCDC43, UBP1, CDC16, MSANTD2, ATL2, CYB5D1, GYPA, MCM4
